CREBBP
Homo sapiens, Harmonizome dataset ENCODE Transcription Factor Targets

CREB binding protein. This gene is ubiquitously expressed and is involved in the transcriptional coactivation of many different transcription factors. First isolated as a nuclear protein that binds to cAMP-response element binding protein (CREB), this gene is now known to play critical roles in embryonic development, growth control, and homeostasis by coupling chromatin remodeling to transcription factor recognition. The protein encoded by this gene has intrinsic histone acetyltransferase activity and also acts as a scaffold to stabilize additional protein interactions with the transcription complex. This protein acetylates both histone and non-histone proteins. This protein shares regions of very high sequence similarity with protein p300 in its bromodomain, cysteine-histidine-rich regions, and histone acetyltransferase domain. Mutations in this gene cause Rubinstein-Taybi syndrome (RTS). Chromosomal translocations involving this gene have been associated with acute myeloid leukemia. Alternative splicing results in multiple transcript variants encoding different isoforms. [provided by RefSeq, Feb 2009] (NCBI Entrez Gene Database, 1387)

Link: http://www.ncbi.nlm.nih.gov/gene/1387
Set type: transcription factor
Association: target gene-transcription factor associations by binding of transcription factor near transcription start site of gene
Measurement: transcription factor DNA-binding by ChIP-seq

Genes (1624):
RFX2, KRT78, OR51V1, DYNLT4, PITRM1, WDR81, DYNLRB1, TNFSF9, CYB5B, SEPTIN4, ZBTB35, LRRFIP2, B3GALT4, VPS26A, OR13D1, SYDE1, HOXB9, CDCA2, H2AC11, KPNB1, MIR181A1, MBOAT7, NSUN4, MIR1226, SERPIND1,
NRBP1, STAT3, NDC80, SNORD72, ODF2, SOWAHD, ACTN3, ZNF579, PI4KA, PPT1, SNAR-F, ZNF396, LMTK3, KDM4A, MIR663B, HACL1, H2AC13, MIR548F1, BIRC6, DCAF11, IRGQ, MIR22HG, MIR4668, DRC9, MIR142,
TTC41P, MIR4442, TMEM59, CHCHD1, MTRNR2L6, PPP3CB, SNORD4B, KDM7A, RPL7L1, MC3R, JPH3, LOC100192426, WDR4, MIR3193, C14orf119, MON1B, C9orf43, SNORD104, ZNF398, DNAI7, PCSK4, USP53, NDUFS3, UBXN11, PPP2R1A,
DPP9, OR9A4, RPS26, HABP4, DDX27, CEP192, SNORA6, SPTAN1, SERPINA12, H2BC12, FAM168A, TRPV6, ZCCHC17, TMEM248, ANO8, TUT1, ESS2, TMEM205, MTRFR, PARK7, PJVK, FAM53C, LIG3, ZNF565, FKRP,
SNORA70, DEFB119, OR1L1, SSBP2, CPLX1, HOMEZ, CDC14A, KCND3, SMIM11, CALN1, CENPW, RBM48, CBX3P2, PSMD5, NEMP1, ARL6IP6, SNORD16, TMED1, CRTAM, DLEC1, MLH1, TBC1D10B, ATG9B, MIR26A1, ZBTB4,
KLHDC3, IDS, UQCC3, CDK9, ERBB3, BPIFB4, POLDIP3, CCDC61, SURF2, H2BC13, PRKCG, VAC14, MARK2P9, RNF166, C1orf210, AKR1B15, DDX52, ATP12A, CALD1, SLC11A2, HERC1, NDUFV1, EIF3I, UBC, MZF1,
MIR92B, PLEKHM2, UFSP2, CASP14, ELOF1, ATP6V1G1, MTRNR2L1, ACYP1, MRPL46, SLC26A8, STARD3, BZW2, PISD, MIR4781, MOB3C, H4C8, PDE8A, DHX34, PPIH, FANK1, TPD52L2, KLHL22, TCEA2, FNIP2, FUBP3,
TSEN34, NPL, UBB, SLC35H1, YWHAQ, RMI1, HBP1, GNAI3, EIF3E, SSR3, KRTAP13-2, DDIT4, EVI5L, PTPDC1, TXNIP, TEKT1, SLC9A1, CFAP57, ZNF526, RBM15, TUBB4B, LOC100335030, DUSP1, SLC38A8, ADGRL1,
CPT2, AZU1, ENOSF1, DBP, HMGN1, VCP, DHRS13, CYP4F12, MIR125A, TMED7-TICAM2, TMEM87B, MIR199B, NKIRAS1, LINC02908, TXNDC2, PPP2R2A, CNOT4, DHRS3, SLC7A4, CD14, APRT, CALY, SUPT3H, EML2, GUCA1A,
HRH4, LRRC73, PRR29, TPTE, FTL, DKFZP434A062, ZBTB47, NIBAN1, CDR2L, MTRNR2L2, MIR126, SPRED3, ORC4, PCGF3, C8G, MIR3687-1, EPM2AIP1, MIR4530, TANGO2, OR56A5, CYP2F1, N4BP2L2-IT2, SPRED1, SNORA50C, STRBP,
CCDC167, TOP2B, ZSWIM1, MOSMO, MOBP, PTGES3, TADA3, LSM1, OSBPL6, DTX1, ACAA1, MLEC, MIR132, UBXN6, AKAP4, RAB11A, AP1S1, PTPRCAP, PLCL2, OR1S1, MEMO1, MRPL50, IL5RA, PPP6R1, ZFP36,
NCDN, PRF1, WDR35, MIR106B, RTL10, GARNL3, SNAP29, BLVRB, NFATC2IP, RPL37, CDC20, UNK, SPAG5, RAB38, KBTBD3, NPHP1, UBQLN2, HSD11B1L, SLC45A1, VPS33B, PIK3R3, MRTO4, BCL10, COX7A2L, ZFPM1,
ADPRS, SNRNP200, ACADVL, TBC1D3F, CNOT10, MAP3K20, GOLGA4, SENP8, ZNF146, PSMC4, ZNF528, DYNLT2B, SNX16, NUDT13, STXBP1, ISG20L2, RPS27A, CLDND2, NEU1, CDK5RAP3, TSC1, TOR1A, IMP4, GLB1, SCAI,
WASF2, CA11, TMEM168, PSPN, MIR3126, CRELD1, RAB4B, IL4I1, SNORD18B, TUBB3, DDX11L2, SERTAD3, ARPC4-TTLL3, GTF2H1, SLC31A2, ZNF32-AS3, KIAA1328, UBAC1, SACM1L, RSPH1, SIN3A, TUBB2A, ARTN, SEMA4B, DLG4,
MORF4L1, NR1D1, TEKT4P2, ST6GALNAC1, ACSS2, LOC100129924, EIF2AK2, BCRP3, SLC27A4, H2AC8, RAPGEF1, CCNQ, RPP30, FBXW5, MPI, NDUFA8, MARK2, SYF2, PDXP, MN1, EPB41L4A-AS1, ADGRE1, ROMO1, MIR150, LOC388849,
P2RY11, RPL13, YARS1, DNAJC9, GIMAP7, CLPSL1, PRRC1, C2CD2, EIF2A, LOC148413, TAGLN2, CRLF2, LY6G6C, TYK2, DGCR5, LNPK, CDC42BPA, IMPDH2, NUP62, SLC45A3, OR6B1, ATP6V0B, SNTB2, RBM39, SCN10A,
ZNF7, MAP7D1, CIDECP1, CHMP3, CCDC9, SUSD1, PLCB2, SLC66A1, SNORD42A, DCTN6, MIR563, VCL, C5orf15, MEF2B, CRYGN, MIR3189, NUP188, MIR4738, ROCK1P1, AUH, PDIA4, ADARB1, UBE2D3, INF2, CCDC159,
ITGB2, SPACA6, SCYL2, MIR181B1, DNAAF3, TRMO, TNIP2, SNHG12, KCNK12, SSBP1, PHC2, ADK, SS18, CEP43, KATNB1, GABPB1, FMC1, TRIM62, ATG7, ANKMY2, H2AC17, TEAD3, SNORD100, LOC100272217, STT3B,
OGG1, RPL35, CTU2, MIR3939, ABCA15P, LOC644838, MUL1, GRM8, EIF1, DGCR2, GPSM1, LUZP6, WFDC10A, CARD19, RAB5B, TIPRL, IQCC, ARL6IP1, METTL25B, SHC1, LOC100271832, DCAF8, HYCC1, FKBP5, TTLL4,
NEK8, HMGCS1, SCGB1C1, ZEB2, SNAP23, TTC23L, PEX26, SNORA30, CTF1, GALNT12, XRCC3, H2AC6, MARCHF9, SNORA84, ZNF595, RNF167, DHX29, SH2D2A, TRIP4, FNDC11, PAN3-AS1, NUP205, CFAP141, BBS5, RBM41,
TRIM78P, TBATA, FBXO46, LRSAM1, HDGFL2, PKNOX2, GSC2, OSGEP, MIR504, KMT5C, DYNLL2, MLLT11, APEX1, AHNAK, RFX3, CNPY1, ANO10, AMN1, BSPH1, GAN, SBK3, RNU4ATAC, ACAP2, SRGN, TRIM7,
NUDC, BZW1, RPS9, ACTL7B, MIR595, MEA1, EBNA1BP2, UQCC2, SLC6A19, SIGLEC12, NKAPD1, OTUD5, NSMCE2, MIR3652, SEPTIN1, DEDD, PPP2R5D, BCLAF1, AK2, DCAF17, SLC38A5, CPN2, ZNF687, SHOC1, GTF2E2,
SPAG5-AS1, TLE3, RBM25, POU4F1, SDE2, GRIK1-AS2, MEGF9, PKNOX1, ALDH6A1, ARHGAP15, SNORD46, DPP7, CITED4, FSIP2, CTNNBIP1, MICAL3, APRG1, GNG10, KLC4, PGK1, CD300A, NCLN, CSAD, ANKRD30BL, TMEM238,
H2AC21, SNORD55, SWSAP1, ZNF847P, PHF20, ATP5MC2, FAM241A, RRP1B, RBM3, BET1L, B3GNT1, MARVELD3, NUMBL, ST7-AS1, ELP6, MALAT1, PPP4R1, GART, ZNF619, VIPR2, LOC100506207, MSS51, ZBTB7B, H1-2, SND1-IT1,
SCLT1, NRM, SNORA13, CRYZL1, CD52, DNAJC21, ATPSCKMT, BAG4, TPCN1, CRABP1, ADAM17, MORN5, CSAG1, LINC00526, TRAPPC6A, CETN1, MIR185, PRR19, CYSTM1, TCEANC2, GIPR, POFUT4, HOXB3, PRPF38B, FSIP1,
FBXW2, SPI1, CKS1B, TRIM48, SYT5, DOLK, UPP2, LOC100132781, ARHGAP18, CISD2, LOC100507564, ZNF697, ERCC6L, APLP1, MAST1, C21orf58, LINC00311, RNF187, CTCFL, PIWIL4, CITED2, CRISPLD2, RBBP4, EML3, ENTR1,
LINC00862, TMEM140, DGCR6L, DXO, CALCRL, MIR3960, RBP5, AKAIN1, CSNK1G2, CETN3, FARSA, MIR3188, FGD3, CLASRP, AMN, GTPBP10, BAGE5, M6PR, CHD2, BCRP2, NR1H2, JUND, DDX42, EFHC1, FAM47C,
TMEM132A, RNASEH2C, MKNK2, NR6A1, BAGE2, ZBTB45, MIR3975, SLC27A1, ARVCF, ERI3, ZNF767P, CAGE1, TICAM1, MTCL1, FBXO5, TSLIG1, HNRNPAB, ANKRD24, TM9SF4, MOV10, FHOD3, H2BC8, FUT2BP, TBXA2R, UBE2M,
PRKRA, ATXN7L2, BLOC1S3, IGFLR1, AKR1C8, ARHGAP40, MIR4521, MIR765, OR1I1, MIR25, ABCA7, SNX8, ANKRD7, MRPL2, TMEM267, LRRC49, MIR3651, ZC3H12A, TJAP1, FKBP15, NGEF, S100B, BATF2, STXBP3, UQCRC2,
MIR337, SLC39A6, SNX32, DDB1, ZNF583, ZFYVE21, MIR4298, PRLH, MYD88, KMT5A, RNFT2, TTI2, USP48, MIR4672, NFKBIE, ZDHHC12, C6orf89, MIR1913, ICAM5, AGER, SF3B6, TXN, LRRC37A5P, ABCB11, LCA5L,
CEP57, GTPBP3, MIR5047, MIR665, BRAF, ELK1, GZMM, MAP1LC3B2, EIF2AK4, TSPOAP1, WASHC5, AGTRAP, SLURP1, COL6A1, SMARCD3, PHF19, RTP3, TAS1R2, LETMD1, POLR2M, TRIM15, BAGE3, MPND, ELL, FLJ36000,
NCS1, LOC100506548, CRAT, SMCHD1, HNRNPUL1, RAVER1, TMED7, CARM1, SNORD68, CACTIN-AS1, SART1, ZC3H10, CBLL1, ETV4, PRCC, NALF1, MRPS11, STK38, LCMT2, ARHGDIA, TMEM234, HYLS1, CTU1, BSDC1, NRG4,
MED15, CDK4, NCOA5, UTP4, NPAS4, OSGIN1, ZNF35, MLLT10P1, CENPU, RPL10A, EIF4A3, ABL1, KCTD9, ANKRD62P1-PARP4P3, ST7, TTI1, KATNAL1, NDUFA11, CCDC85B, RHOG, REEP6, ZNF691, EBI3, GADD45A, MIR3945,
NR4A3, SCMH1, MUM1, ZYG11B, ZNF750, JPH2, CELF3, RGS8, MIR663A, DRGX, USP4, PHF21A, ZNF451, PRDX1, ZNF557, CDH15, TOB2P1, AKAP11, LOC284865, SUPT16H, OCA2, FCMR, SZT2, ALDH16A1, KRT10-AS1,
RPL41, AKAP8L, SLC1A5, NSD3, HNRNPK, KCNA2, HSPA5, RPS8, LINC01547, MTCL2, MIR4677, DEPDC4, MIR1205, HDC, SPRING1, TPTEP1, SLC35B3, SOAT1, FBXL13, SDR39U1, HECTD3, RAB5A, THNSL1, TMEM273, NR2C2AP,
SNORA33, SEC22B, VTCN1, MRPS15, PNP, ZNF446, PIK3C3, SLC61A1, RPSA, FBXO24, EGR1, INGX, THAP6, MIR3664, DCAF10, TKFC, KIF5A, SLC25A1, SRGAP3, SLC13A3, AP2A1, BRD3, SNORD4A, CSRNP1, NDUFB2,
KCNC3, LRRC25, NUP155, LRRC46, TMPPE, ENTPD3-AS1, UROD, SNRNP25, LOC100288842, ZNF322, DENND1C, NSMF, SLC35B4, PGBP, C12orf76, ALKBH6, LUC7L3, ARMH1, PHPT1, PRR7, BTBD19, HAO2, NAA38, ARHGAP4, SNORA17B,
CYP2G1P, TRIP11, UBP1, RANBP10, DNAJC9-AS1, CTDSPL, GTSF1, HEPH, FRG1, SSR4P1, PRO0611, RPTOR, SLC31A1, GABARAPL2, GAR1, NDUFV2, TNP2, NFS1, BAGE4, ESYT2, MIEF1, AP1M1, AK8, RNF32-DT, THAP10,
KRT9, PRPF40A, EHMT1, SSPOP, H1-5, TOMM40L, COP1, MAST2, SON, AGFG2, DYNC2I1, RPL28, NFKBIB, STK40, WIZ, SNORD105B, EEIG1, MIRLET7E, LOC100130987, DEMA1, MIR3064, NRGN, PLK5, MICAL2, AIFM3,
MIR4256, LAPTM5, TMEM125, MSI2, PPM1D, KCTD1, AJM1, TMEM53, PPM1N, RRP36, PPOX, PFN3, VWA8, HSF2BP, PPP1CB, LOC401052, AGPAT3, ABCB4, RUVBL2, UBR3, NBPF1, FOXN2, RAB4B-EGLN2, ATP6V1F, PCBP3,
TRAPPC6B, PTPN23, MRPS9, WNT16, OR13C3, MTREX, MIR3154, MAPKAPK5-AS1, LOC100131691, SSMEM1, ZNF549, EXOSC3, CAP2, FAM89B, ELP2, ZBTB26, DSCR10, LOC100507346, TSNAXIP1, DDIT3, TXNRD2, CFAP144, TTF2, NFE2L2, GGT7,
LOC339803, C1orf216, SLC25A11, PMPCA, GTPBP6, BCL7C, BICD2, DDX11L10, KCND1, MIR4441, HDAC6, CYTH2, LINC02860, PLEK, AURKAIP1, ADNP, THAP8, RPL4, H2AC20, DDX39B, CLEC2L, MIR138-1, EIF3F, EPB41, RIOK1,
SIRT2, DMWD, UBXN2B, CCT5, WDR74, PRMT1, DGCR11, SRF, MIR4318, LOC100630918, SNORD98, MNS1, ITGB1BP2, P4HA1, MICALL2, HDDC3, ALDOA, SERP1, AARS2, BCL2L13, MIR205HG, ZSCAN22, TBCC, DENND2A, RCHY1,
ZNF410, BST1, FBXO41, MUC1, PALD1, C22orf39, LRPPRC, EXOC3L2, C19orf81, SLC19A1, SPACA9, TIMM8B, SEC13, SP2, LIN52, TMEM209, CYP4F2, KAT7, ARID5B, H2BC11, PIH1D1, ZNF718, CMPK1, SUMO2, C20orf96,
RBM33, POLR3K, PCNT, MYO7A, TRIR, SLC25A42, PTMS, DNLZ, KDM4D, SNRNP40, ZNF766, SLC16A13, ZNF419, TMEM221, VSIG8, HCG11, MIR3143, KIAA1958, MIR3614, CIZ1, ZNF574, LPIN2, TUBA1B, PCYOX1L, NTRK1,
TSGA13, H3C10, RFC5, ZNF107, KBTBD4, C7orf33, RNF111, ITPKC, MAPKAPK5, B4GALT1, DEFA5, ABHD1, PSAP, HEXIM1, EOLA1, SNORA44, DDX11L1, GATA1, ASIC3, MIR212, MESD, ZBTB48, ST3GAL2, CHD4, CDC42SE1,
C12orf57, TRAPPC3, LRRC18, NCOA1, TMEM52, ILRUN, CCDC57, SGMS1, OR9G1, CRHR2, H2BC17, CFAP410, ZBTB3, ASF1B, INO80, MSMO1, SSNA1, HDGFL3, POLR2A, SDHD, ABCF2, FXYD5, MIR99B, TLK1, JAK2,
PLAU, TSPAN1, KLF1, JMJD8, RFX1, MBD5, ZNF295-AS1, KYAT1, KIR3DX1, ZNF576, NIPSNAP3A, MRPL10, HKDC1, XPA, OR52A1, SLC25A45, HEMGN, KRTAP5-11, MAGOH, DDX11L9, CHMP2A, RASGRF1, SLC12A5, SNORA71B, GORASP2,
ZNF385D, CCR1, FAM76B, ACVR1B, HPS5, UBQLN1, PAN3, KIFC3, PTBP3, POLE3, TRIM33, LTN1, MIR1286, PRSS58, LOC653486, SP1, DPH6, LOC100507373, PET117, SLC35E1, ARMC10, FTCD, INPP5E, H2BC21, PRR15L,
STRN4, MKRN1, PDE4A, ACP4, RPL12, MPZ, ST7-OT4, BRD3OS, TFAM, CX3CR1, SPRY4, PAAF1, ZNF304, KIT, DACT3, PRTFDC1, SPMIP8, CAMSAP1, BLCAP, BUB1B, HSP90B1, ETFRF1, INVS, ERP44, AMPD2,
PRSS33, CD320, SGPL1, PEX1, MCU, MIR4741, VSIR, GNB1L, TTC16, RGS2, LINC01558, HIVEP1, ARPC4, TDRD7, NIBAN2, KPNA6, ADAMTS4, EFCAB14, MIR4426, IL17RC, TTC9B, MIR4270, SURF1, MAPDA, WDR62,
LUC7L2, ATP5F1C, HOXA2, TOMM40, METTL4, GYS1, PAFAH1B3, CFAP36, CAP1, ZMYND8, KIR3DL1, FAM114A2, ARFGEF2, BBC3, ZKSCAN8, SNRPA, PIN1, SNORA65, ARHGAP33, MIR762, ANKRD13D, LINC02913, KRTAP10-12, DDAH2, PRR5L,
RBM18, SEC24C, MFAP3, TRIOBP, P2RX6P, SLC4A2, BICC1, OPA1, CUL7, CACNB1, SUPT4H1, COA4, MNMIP1, LINC02393, IFT56, ZKSCAN7, METTL8, PIK3R1, SCN4B, SNX13, BAHD1, MIR664A, SFTPD, SOFU1, CBFA2T3,
MIR548N, FRG1BP, PIH1D2, CNOT3, ZNF397, CLSTN3, H4C3, NTMT1, C11ORF48, NRADDP, MSANTD3, MIR9-1, GTF2A2, AXDND1, LIG1, CHEK2P2, DISP3, KIAA0319L, SPATA24, FXYD7, ARRDC1-AS1, MSN, SNORD37, TSSK2, RAB3B,
CSTB, FBXL12, SPTBN4, SEPTIN5, IMPACT, CCDC97, MAGEA12, ACIN1, CDK5, ZNF512, STIL, TGFB1, FTSJ1, NECAB2, MAGI3, ATN1, ATP6V1B2, VANGL1, SNORD111, STOML2, BRPF1, FAR1, PLTP, SNX30, ATXN2L,
ATP8B3, BSCL2, RNU11, RMC1, MRRF, ZNF318, COMT, OR1N2, LYZL4, MIR4273, C16orf46, PNPO, CALR, PPME1, LINC00229, MPZL2, NDUFS4, TPGS2, ZWILCH, UBE2I, QSOX2, PAK4, DSCR9, CUL9, MICOS13,
EIF2AK3, LOC400548, MTF2, TK1, ANAPC2, ALAD, AFMID, TNNC2, MLF1, OR4C3, S100PBP, LOC646626, DRC10, YPEL5, ELMOD2, EHD1, PEF1, AKR7A2, H2BC4, PLK1, TTF1, MTPN, CIDEC, FXYD3, PA2G4,
MADD, DIXDC1, ROM1, SLC45A4, NAF1, C4orf33, ADORA3, KRTAP26-1, ACTR3, ZNF41, ZNF613, CLHC1, TBL1X, AP3M1, CNR2, SCAF4, CREBBP, SLC37A3, ITGAX, JUNB, CRKL, DONSON, TMEM38B, ENG, MMADHC,
C2CD3, RBBP8, SNORA16A, ACTMAP, SPTLC1, MYO7B, NPFFR1, ATF5, ID1, NDC1, VMA22, RPL22, MIR21, MCRIP1, ULK4, TMEM69, ACSL6, CHTF8, MIR3714, OR9G9, BDP1, RNU12, FOSB, GDF15, SNORD18A,
HIGD1A, TAS2R39, TRIM14, ARHGAP28, PAN2, HS1BP3, SIK3, TCP10L, SIGLEC5, LOC100270746, PDCD10, ITPR3, CALM2, AHI1, AHI1-DT, CSNK2A1, IPPK, MIR4675, ENKUR, GORAB, FASTK, ALKBH7, IZUMO1, SYT15, LOC100133461,
P2RX6, B3GALT1, PPM1B, MTR, ZNF425, WFDC9, RPRD1A, OVGP1, USP16, LUZP1, MIR3648-1, PTPA, PMFBP1, GLYATL2, ZDHHC24, SNORA17A, MAT2A, MED8, RBM27, BABAM1, ZNF189, ZEB2-AS1, H2AC12, LINC00161, TUBB1,
JMJD1C, NDUFS2, TAS2R3, OR2W5, NDUFA5, MIR570, NPY4R, SH3BGR, ZMYM6, CACNA1F, WTAP, FLT3LG, CWC15, MIR1470, KRT10, TRAPPC9, TRIM45, VMAC, PRRC2C, TMEM167B, PTRH1, SLC45A2, BTD, TYROBP, DDX50,
KRTDAP, ZSCAN20, MAP4, SCG5, TRIM25, SLX9, PIK3CG, FAM117A, KAT6B, SRSF3, TBC1D3, ABCC11, NFYC, HSPBP1, UMODL1-AS1, KIN, RPL15, EIF4B, COQ8B, GRWD1, MIR93, NRDC, ABHD5, ZBTB41, SYPL1,
ESRRG, CCDC32, MIR1301, LOC440600, POLR2E, OIP5-AS1, CDCA7, MIR4670, SNORA36B, DCLK3, LRCH4, CCDC47, AASDHPPT, MIR2861, MIR4258, PPIL4, ABHD2, PALM3, FNBP1, BAGE, APOM, TFR2, MMP24, ANAPC5, ANKRD11,
CNPY3, APOA2, PEA15, ZNF467, RNF32, CCNL2, SLCO2A1, CIAO2A, GPBP1L1, MPV17L2, FOXJ1, EMC1, SP3, LRRC8A, AKNA, ZPR1, GNG3, OPA3, PTH2, ESYT1, ITSN1, LOC654342, MTCH1, CDC27
